GO term: negative regulation of interleukin-6 production
Species: Gallus gallus
Database: Gene Ontology annotations
Description: Any process that stops, prevents, or reduces the frequency, rate, or extent of interleukin-6 production.
Identifier: GO:0032715
Synonyms: down regulation of interleukin-6 production; down-regulation of interleukin-6 production; downregulation of interleukin-6 production; negative regulation of IL-6 production
Parent terms: is a negative regulation of cytokine production; is a regulation of interleukin-6 production
Regulates: negatively regulates interleukin-6 production
Aspect: biological process
Evidence codes: IEA electronic annotation

Genes annotated directly: involved in, IEA (15):
C1QTNF3 FOXJ1 GAS6 GHRL GHSR IL10 LOC107051449 NCKAP1L NLRC3 PTPN22 PTPN6 SYT11 TLR4 TNFAIP3 ZC3H12A
